Organism: Homo sapiens
Source: Enrichr library PFOCR Pathways 2023
Set type: genes read from a pathway figure of a published paper
Resource: https://pfocr.wikipathways.org/

Genes (12):
ATM, ATR, BAX, BRCA1, BRCA2, MAST1, MCL1, PARP1, SMAD2, TPX2, WEE1, YAP1

Gene list: PMC7225257 F1
Study: PMC7225257
